Organism: Homo sapiens
Source: Enrichr library GeDiPNet 2023
Set type: genes associated with a disease
Resource: http://gedipnet.bicnirrh.res.in/

Genes (17):
ATF7IP BUB1B CD9 DMRT1 DPPA3 ERCC1 ERCC4 GDF3 KITLG KRT7 NANOG PHC1 POU5F1 PVALB SCNN1A SLC2A3 TRIP13

Set: Tumor
